Organism: Xenopus tropicalis
Source: Gene Ontology annotations
Aspect: molecular function
Evidence codes: IEA electronic annotation

Genes annotated directly (1):
- nsd3 (nuclear receptor binding SET domain protein 3): enables, IEA

GO term: histone H3K4 dimethyltransferase activity
Catalysis of the reaction: L-lysyl4-[histone H3] + 2 S-adenosyl-L-methionine = 2 H+ + N6,N6-dimethyl-L-lysyl4-[histone H3] + 2 S-adenosyl-L-homocysteine. This reaction is the successive addition of two methyl groups to the unmethylated lysine residue at position 4 of histone H3, producing histone H3K4me2.
Identifier: GO:0140946
Synonyms: histone H3K4 dimethylase activity; histone lysine N-dimethyltransferase activity (H3-K4 specific)
Parent terms: is a histone H3K4 methyltransferase activity
